Gene set: blood vessel diameter maintenance
Species: Homo sapiens
Database: Harmonizome dataset GO Biological Process Annotations 2025
Link: http://amigo.geneontology.org/amigo/term/GO:0097746
Set type: biological process
Association: gene-biological process associations from curated gene annotations
Measurement: association by literature curation

Genes (43):
ACE, ACE2, ADCY6, ADORA2B, AGTR1, AGTR2, AGXT, BDKRB2, CALCA, CSRP1, ECE1, EDN1, EDN2, EDN3, EDNRA, EDNRB, F2RL1, GCLC, GCLM, GPER1, HTR2B, INS, ITGB1BP1, KCNMA1, KCNMB3,
KCNMB4, KEL, KLF2, KNG1, NANOS1, NANOS3, NPPB, NPR1, PECAM1, PER2, PIGU, PM20D1, PTPN11, ROCK1, ROCK2, SCPEP1, SERPINF2, SRC
